# Cytotoxic Brain Edema

Organism: Homo sapiens
Source: DisGeNET, all sources
Class: Pathologic Function

Score 0.3 or more (8):
MMP9 MYLK NOS2 PLAU S100B TNF NTN1 MYL9

UMLS: C0750970
